genital herpes
Xenopus tropicalis, Alliance of Genome Resources disease annotations

A herpes simplex that results in infection located in genital system, or located in rectum, has material basis in Human herpesvirus 1 (Simplexvirus humanalpha1) or 2 (Simplexvirus humanalpha2), which is transmitted by sexual contact. The infection has symptom sores, has symptom fever, and has symptom swollen glands.

Identifier: DOID:8704
Synonyms: genital herpes simplex; herpes genitalia; herpes genitalis; Herpes Simplex Virus Genital Infection; venereal herpes; virus-genital herpes
Parent terms: is a herpes simplex; is a Viral Sexually Transmitted Diseases
Evidence codes: IEA electronic annotation

Associated genes (1):
- stat4 (signal transducer and activator of transcription 4): implicated via orthology, IEA based on STAT4 (Hsa)
